# nevoid basal cell carcinoma syndrome

Organism: Caenorhabditis elegans
Source: Alliance of Genome Resources disease annotations
Evidence codes: IEA electronic annotation

A syndrome characterized by multiple early-onset basal cell carcinoma, multiple jaw keratocysts and skeletal abnormalities.

Associated genes (6):
- hog-1 (HintN domain-containing protein): implicated via orthology, IEA based on Shh (Mmu)
- ptc-1 (Protein patched homolog 1;SSD domain-containing protein): implicated via orthology, IEA based on PTCH1 (Hsa), Ptch1 (Mmu) | marker via orthology, IEA based on PTCH1 (Hsa)
- ptc-3 (Protein patched homolog 3): implicated via orthology, IEA based on PTCH1 (Hsa), Ptch1 (Mmu) | marker via orthology, IEA based on PTCH1 (Hsa)
- tra-1 (Sex-determining transformer protein 1): marker via orthology, IEA based on GLI1 (Hsa)
- wrt-4 (Warthog protein 4 N-product): implicated via orthology, IEA based on Shh (Mmu)
- wrt-7 (Warthog protein 1): implicated via orthology, IEA based on Shh (Mmu)

Identifier: DOID:2512
Synonyms: basal cell nevus syndrome; BCNS; fifth phacomatoses; fifth phacomatosis; Gorlin-Goltz syndrome; Gorlin syndrome
Parent terms: is a bone development disease; is a syndrome; is a Odontogenic Cysts; is a Multiple Abnormalities; is a Multiple Basal Cell Carcinoma
Child terms with annotated genes: nevoid basal cell carcinoma syndrome 1 (2)
